Transcription factor: SRF (serum response factor)
Species: Homo sapiens
Database: ChEA3 tissue library, adipose
Content: genes co-expressed with the factor in samples of this tissue

Co-expressed genes (300):
TMEM63B FBXL14 RP11-1166P10.1 CLCF1 BRPF1 RP11-603B24.2 PRX RPL7AP66 RPL7AP6 RP11-550F7.1 NAP1L1P3 EIF4A1P10 ZNF513 XPOTP1 FKBP1C IQCJ-SCHIP1 MEX3C RAB6D EIF3EP1 PPM1J RRAD HNRNPAB TUBBP6 U2AF2 NAP1L1P1
SPCS2P4 LRRC71 HNRNPA1L3 PORCN IPO8P1 HNRNPLP2 GRK6P1 AC139143.2 AC016739.2 ABHD17C EIF2S2P3 RP11-64K7.1 PDIA3P1 ACTBP2 H3-5 LRRC8A RP11-325P15.2 EPN3 HSPA1L PABPC3 AC005795.1 ACTG1P9 CTD-2313D3.1 ABCG4 CTC-512J14.7
RP11-618N24.1 RPSAP53 ACTBP11 ACTBL2 KRT8P18 POTEJ NPM1P46 SDC4P HNRNPA1P46 MYL6P5 RP1-4G17.5 POTEKP SERPINH1P1 PPP1R2P5 TUBA1A SLC25A5P1 ACTG1P21 KRT8P45 HNRNPKP3 DNAJA1P3 BZW1P1 RP11-30P6.1 ACTG1P17 DUSP8P1 CTD-2350C19.5
RP11-574M7.2 EIF1P7 RP11-417L14.1 EIF1P4 ORAI1 NUCKS1P1 ACTG1P11 ACTG1P2 BTBD10P1 GPS2P1 RAP1BP1 ELL2P1 MKRN4P SLC35A2 CLIC1P1 SHC1P1 ACTR3P3 RP11-613H2.2 UBBP3 RP11-137N23.1 RP11-364L4.1 HSP90AA6P CAP1P2 B3GNT2P1 DNAJA1P5
HNRNPA1P56 FAM8A3P RPL10P1 MAPRE1P1 HLA-K POLR2MP1 CFL1P4 KRT8P24 PSMC1P8 UBE2D3P1 RP3-486I3.4 SAR1AP1 ACTN4P1 HNRNPA1P43 RPL7P11 DPH3P1 SLC16A11 KRT8P33 TUBB4AP1 TUBB8P8 HSP90AA5P AC073610.5 TMEM238 GNAI2P1 RP11-1217F2.1
RBM8B PTBP1P SEC14L4 RP11-615I2.3 DAZAP2P1 PTP4A1P2 VDAC3P1 RP3-437C15.1 PKP4P1 RP11-676M6.1 RP11-252C24.2 EEF1A1P29 CLIC4P3 KLF2P3 CTAGE1 CALM2P3 HNRNPA3P15 RP11-482L11.1 EIF5P1 AC078899.1 RP11-730G20.2 UBALD1 RP11-28P17.3 RP11-334L9.1 KCTD9P2
FCF1P6 AC009506.2 BRAFP1 RIOK3P1 CDKL2 EIF4HP1 RP11-39C10.1 RAP1AP CTNNA1P1 PRPF38AP1 RP11-512F24.1 RP11-416L21.2 SLC16A13 AC016712.2 HNRNPA1P64 LGI3 PFN1P11 PTMAP2 NACA3P EIF4A1P6 AC091654.7 PKMP2 CNN2P10 RP11-23F23.3 UBBP1
GPX1P1 RP11-177C12.4 CYP2F2P PABPC1P10 RP11-367J7.4 ATXN7L3 H3P6 RP4-775C13.1 HNRNPH1P3 PPP1R2P6 RP11-305L7.5 PHF2P2 RP11-314A15.2 TUBAP2 RP11-1084J3.1 ENSAP1 RP11-447H19.1 RP11-490K7.1 RPL18P13 HSPE1-MOB4 RP11-166J22.1 HNRNPA3P2 RPS3AP22 TBPL2 CDC42P5
IER5 HLA-DRB8 MYL6P2 FAR1P1 AC007318.5 RP11-804H8.5 ATP2B3 RP11-795H16.2 AC009502.1 RPS4XP17 HMGN2P40 RPL5P29 HMGB1P12 TUBB4BP7 HNRNPH1P2 RP11-350E12.5 RP4-803A2.1 RP6-218J18.2 RP3-510O8.3 RP11-815J4.5 NIFKP6 RP11-481K9.4 RP11-446E9.1 HSP90AB6P SLC25A5P5
UBBP4 RP1-241P17.4 AC022182.2 PSMC1P3 RPL5P8 PSMA6P1 RPL21P6 RPS4XP10 RPSAP31 SEPTIN7P8 PSD TUBB1P1 RPLP0P6 PKLR CTD-2620I22.2 PSMC1P11 RP11-296A18.5 RP11-452K20.1 RP11-457K10.2 IRX4 LARP4P PARP1P1 HNRNPA1P18 EFCAB14P1 USP8P1
SHH ARL6IP1P1 CSNK1A1L RHBDF1P1 SUMO4 RP1-146I3.1 RP11-85G20.2 WDR82P2 HSPD1P7 USP12PY EEF1A1P7 RP11-161H23.10 RPL4P4 KRT8P10 RPS23P7 BTF3L4P3 CDV3P1 AC113404.1 RP11-641C17.1 RPL17P20 PFN1P10 RP11-548K23.11 XDH RPS15AP9 RP3-417G15.1
RPL34P33 PGK1P2 SNAP23P1 SRP72P1 SLC34A2 PROS2P RP11-147K6.2 GRAMD2A RP5-836E8.1 RP11-7D5.2 API5P2 EEF1A1P27 RP11-307I14.2 CTPS1 TUBB8P9 DHX9P1 HLA-G KRT8P5 EIF4EP5 VTA1P2 BIRC8 PTGER1 NUS1P4 PRKAR1AP1 CCT5P2
